interleukin-9-mediated signaling pathway
Homo sapiens, Harmonizome dataset GO Biological Process Annotations 2023

A series of molecular signals initiated by the binding of interleukin-9 to a receptor on the surface of a cell, and ending with regulation of a downstream cellular process, e.g. transcription. (Gene Ontology, GO_0038113)

Link: http://amigo.geneontology.org/amigo/term/GO_0038113
Set type: biological process
Association: gene-biological process associations from curated gene annotations
Measurement: association by literature curation

Genes (7):
IL2RG, IL9R, JAK1, JAK3, STAT1, STAT3, STAT5A
